Compounds and their targets, Probes & Drugs
Organism: Homo sapiens

BCAT-IN-1: BCAT2 (biochemical pActivity 7.15); BCAT1 (biochemical pActivity 5.4)
compound 42 [PMID: 26938474]: BCAT2 (inhibitor; biochemical pActivity 5.8)
compound 27 [PMID: 26938474]: BCAT2 (inhibitor; biochemical pActivity 6.7)
BAY-069: BCAT2 (inhibitor; biochemical pActivity 6.82; cellular pActivity 6.06); TSPO (binding agent; biochemical pActivity 7.13); BCAT1 (inhibitor; biochemical pActivity 7.51; cellular pActivity 6.59)
Xylopine: BCHE (biochemical pActivity 4.16)
OXYBERBERINE: BCHE (biochemical pActivity 4.17)
N-benzyl-2-morpholinopyrimidin-4-amine: BCHE (biochemical pActivity 4.17); ACHE (biochemical pActivity 4.85)
BIS(12)-HUPERZINE B: BCHE (biochemical pActivity 4.19); ACHE (biochemical pActivity 7.12)
BIS(16)-HUPERZINE B: BCHE (biochemical pActivity 4.2); ACHE (biochemical pActivity 7.73)
PD138524: BCHE (biochemical pActivity 4.2); ACHE (covalent; biochemical pActivity 4.39)
BIS(9)-HUPERZINE B: BCHE (biochemical pActivity 4.22); ACHE (biochemical pActivity 6.33)
ETICYCLIDINE: BCHE (biochemical pActivity 4.24)
PD182861: BCHE (biochemical pActivity 4.25); F12 (biochemical pActivity 5.13)
BIS(18)-HUPERZINE B: BCHE (biochemical pActivity 4.26); ACHE (biochemical pActivity 8.31)
PD242301: BCHE (biochemical pActivity 4.31); ACHE (biochemical pActivity 6.95)
PD135664: BCHE (biochemical pActivity 4.32); ACHE (covalent)
PD135672: BCHE (biochemical pActivity 4.34); ACHE (covalent)
PD138540: BCHE (biochemical pActivity 4.39); ACHE (covalent; biochemical pActivity 5.03)
PD135649: BCHE (biochemical pActivity 4.4); ACHE (covalent)
PD242162: BCHE (biochemical pActivity 4.41); ACHE (biochemical pActivity 6.83)
PD138546: BCHE (biochemical pActivity 4.42); ACHE (covalent; biochemical pActivity 4.94)
PD135931: BCHE (biochemical pActivity 4.44); ACHE (covalent)
PD099364: BCHE (biochemical pActivity 4.46); ACHE (cellular pActivity 6.06)
PD182930: BCHE (biochemical pActivity 4.49); ACHE (biochemical pActivity 5.74)
PD138530: BCHE (biochemical pActivity 4.49); ACHE (covalent; biochemical pActivity 4.78)
PD135670: BCHE (biochemical pActivity 4.55); ACHE (covalent)
PD178831: BCHE (biochemical pActivity 4.55); F12 (biochemical pActivity 5.8)
PD135647: BCHE (biochemical pActivity 4.57); ACHE (covalent)
PD242071: BCHE (biochemical pActivity 4.58); ACHE (biochemical pActivity 4.58)
PD135966: BCHE (biochemical pActivity 4.58); ACHE (covalent)
PD138526: BCHE (biochemical pActivity 4.59); ACHE (covalent; biochemical pActivity 5.09)
Bis-cyclosal-d4TMP: BCHE (biochemical pActivity 4.62)
PD135947: BCHE (biochemical pActivity 4.64); ACHE (covalent)
PD138548: BCHE (biochemical pActivity 4.64); ACHE (covalent; biochemical pActivity 4.98)
PD135662: BCHE (biochemical pActivity 4.66); ACHE (covalent)
PD217172: BCHE (biochemical pActivity 4.68); REP (biochemical pActivity 4.37); F12 (biochemical pActivity 5.26)
PD138532: BCHE (biochemical pActivity 4.7); ACHE (covalent; biochemical pActivity 5.22)
VERATRAMINE: BCHE (biochemical pActivity 4.71)
PD185892: BCHE (biochemical pActivity 4.74)
PD187499: BCHE (biochemical pActivity 4.74); ACHE (biochemical pActivity 5.03)
